Organism: Drosophila melanogaster
Source: Alliance of Genome Resources disease annotations
Further genes annotated only to more specific terms: 897
Evidence codes: IEA electronic annotation

Associated genes (19):
- Hex-C (Hexokinase C): implicated via orthology, IEA based on HK1 (Hsa)
- htl (heartless): implicated via orthology, IEA based on FGFR1 (Hsa)
- fra (frazzled): marker via orthology, IEA based on Neo1 (Rno)
- CG7560 (uncharacterized protein): implicated via orthology, IEA based on MTHFR (Hsa)
- Ctns (Cystinosin): implicated via orthology, IEA based on CTNS (Hsa)
- Timp (Tissue inhibitor of metalloproteases): implicated via orthology, IEA based on TIMP3 (Hsa)
- toy (twin of eyeless): implicated via orthology, IEA based on PAX6 (Hsa), Pax6 (Rno)
- Hex-t2 (Hexokinase testis 2): implicated via orthology, IEA based on HK1 (Hsa)
- Mp (Multiplexin): implicated via orthology, IEA based on COL18A1 (Hsa)
- Toll-9 (Toll-9): marker via orthology, IEA based on TLR2 (Hsa), TLR3 (Hsa)
- CG42450 (uncharacterized protein): implicated via orthology, IEA based on RGS9 (Hsa)
- CG3328 (uncharacterized protein): implicated via orthology, IEA based on myrf (Dre)
- D (Dichaete): implicated via orthology, IEA based on SOX2 (Hsa)
- Tehao (tehao): marker via orthology, IEA based on TLR2 (Hsa), TLR4 (Hsa)
- btl (breathless): implicated via orthology, IEA based on FGFR1 (Hsa)
- Hex-A (Hexokinase A): implicated via orthology, IEA based on HK1 (Hsa)
- eya (eyes absent): implicated, CEA (P{UAS-eya.G594S}unspecified) PMID:15802522; CEA (P{UAS-eya.R715G}unspecified) PMID:15802522; CEA (P{UAS-eya.G723E}unspecified) PMID:15802522; 1 more
- Tl (Toll): marker via orthology, IEA based on TLR2 (Hsa), TLR4 (Hsa)
- slmb (supernumerary limbs): implicated via orthology, IEA based on FBXW11 (Hsa)

Disease: eye disease
An eye and adnexa disease that is located in the eye.
Identifier: DOID:5614
Synonyms: eye diseases; eye disorder
Parent terms: is a sensory system disease
Child terms with annotated genes: Cogan syndrome (5); agenesis of corpus callosum, cardiac, ocular, and genital syndrome (1); corneal disease (73); leprosy (11); amblyopia (3); microphthalmia (30); lens disease (109); scleral disease (1); ocular motility disease (57); visual pathway disease (43); lacrimal apparatus disease (40); blindness (39); Marfan syndrome (11); glaucoma (96); optic nerve disease (146); pupil disease (4); uveal disease (116); conjunctival disease (13); eyelid disease (36); retinal disease (419); ocular hypotension (2); fundus dystrophy (152); Vision Disorders (62); eye adnexa disease (30); Eye Manifestations (2); Ocular Neovascularization (6); Hereditary Eye Diseases (320); Eye Neoplasms (17); Eye Hemorrhage (2); Eye Infections (3); Eye Abnormalities (99); ocular hypertension (108); orbital disease (30); vitreous disease (8); eye degenerative disease (267); refractive error (41)
